Gene list: Breast HMELonza PDB:200005 HMELonza R2-1
Species: Homo sapiens
Database: Enrichr library ProteomicsDB 2020
Set type: proteins with high abundance in a cell line or tissue by mass spectrometry
Resource: https://www.proteomicsdb.org/

Genes (285):
LAMC2, ZFTRAF1, CTNNA2, CDH3, POP4, ABCA13, ZER1, TBC1D2, S100A10, GNPNAT1, ASNS, MANSC1, BOD1, REST, TUBB4A, PPP1R13L, GPI, EPHB4, AP3M2, DYNLT1, AMMECR1, TMEM132A, SMPD1, FBXO11, SLC31A1,
ATP10B, RPL10, PHF12, SMAP1, MRPL51, RPP40, GALNT1, SNX14, PAFAH1B3, SEPHS2, CLEC16A, TPCN1, PMM1, TRERF1, COMT, SENP6, CDA, KRT15, PCBD2, DSC3, CASP14, NDRG1, GLRX3, TPD52L1, PLXNB1,
ZDHHC3, ESD, TPBG, FBXO44, FCER1G, H6PD, BARD1, CES2, DCTN4, RPL11, LLPH, LPCAT2, ASS1, IRF6, IKBIP, CLIC4, MRPL4, COL17A1, KRT6A, DYNC2H1, SERPINB5, ERMP1, NDEL1, ALDH1A3, MARVELD3,
MYO1B, SLC7A1, MAP3K2, SRPK2, PRKAG2, AFAP1L2, CALML3, COX11, DTD1, TNRC18, PCK2, S100A16, RPL4, CLTC, CDK16, PISD, UMPS, ABHD11, PAM, TMEM41B, NAA50, TCHH, MMS22L, SELENOI, AFP,
ANKRD16, FBP2, ADAT1, S100A2, CASKIN2, SLIT1, LDHA, ITFG1, HIKESHI, TBX3, RPL5, EGFR, LXN, YWHAB, STK11IP, SFRP1, HEATR6, KDM6A, LDLR, RPL19, PSMB1, CELSR2, ITGB6, EIF4E, TM7SF3,
EPC1, CTSD, STC2, EVI5, FGD2, PTPRE, SLC9A8, PPP1R14C, PDXK, KRT14, MAPKAP1, SLC3A2, STARD13, SIK2, VANGL1, COL7A1, POLI, SYPL1, LYST, FBP1, VPS37C, ARFIP1, GTF2H4, USP40, PRMT6,
SLC35E1, PPP1CA, SDSL, R3HCC1, CAPNS1, FLRT3, COMMD9, SLC9A1, CBFA2T2, PI4K2A, CLTCL1, SUGP2, CDC23, S100A6, SDC1, ARHGAP39, EBP, ITGB8, MAZ, PCMT1, ITIH2, FKBP3, PSMB5, MCC, MTMR9,
PHLPP1, ITPKC, MRPL12, LARP6, FER1L4, PRKAB2, PSMB4, AREG, LMTK2, ANKRD50, CAPN1, VPS13D, PDLIM4, SERPINA7, FTH1, DTD2, FAM120C, PLXNA2, SLC7A2, MED9, SFN, DNPEP, SHPRH, DYNC1I1, ADISSP,
PPA2, SCAMP1, PHACTR2, SREBF2, LATS1, LRRC8E, APPBP2, ARHGEF17, LAMB3, AHDC1, KDM4A, NTAQ1, GTF2IRD1, GET3, ADAM17, POP1, PSMA3, GIPC2, PABPC1, HSP90AB4P, PSMB2, PZP, CABP7, TMEM40, PCYOX1,
FAAP100, NRAS, PDPK1, STXBP6, GCLM, TNRC6C, GCLC, STUB1, PLCD1, TINAGL1, FBXL18, IGSF3, ABAT, HTRA1, SEC13, GSTZ1, SNX15, BID, KRT5, OSBPL6, CEP164, HACL2, MCTS1, TAX1BP3, NRCAM,
OTUB1, ARHGAP1, KRT6B, NAF1, HSPB1, ACTR2, DERL1, PHF21A, CSPP1, PTP4A1, CASZ1, NAA38, DTWD2, TMED10, EIF1, KCNN4, CDK18, CLN3, RPL7A, MRC2, LAMA3, SEC14L2, S100A13, PPM1E, DNAH10,
CREG1, PC, TSPAN4, MMP14, UBQLN1, PACSIN1, ZBTB2, PON2, AHR, PPP2R1A
